Transcription factor: REL (REL proto-oncogene, NF-kB subunit) (part 1 of 3)
Species: Homo sapiens
Database: TFLink, small- and large-scale evidence

Targets (8785):
COX7A2, GRAMD1B, SLC35E4, GMEB2, PDE7A, EDEM1, PSMD2, PAAF1, CPEB2, PTPN18, POC1A, ARL6, C6orf52, DNLZ, ACADVL, LTB, HAUS6, METTL13, HELZ2, CHMP4A, CPNE1, SDK1, SHBG, CHP1, TNC,
PLA2G15, NR1H3, RASSF5, SECISBP2L, MEOX1, KLHL8, SPOCD1, TMEM41A, ITPKB, HDGFL2, ABCC10, MYL12B, METAP2, NSD2, DMGDH, ZNF211, TOP2B, ZNF195, LIMD2, CACNA2D4, PPP2R3B, VPS16, ALKBH2, ECE1, DNPEP,
ZRANB2, BHLHE40, SLC9A1, TRPM7, KDM7A, HBP1, ISCU, RPL36A-HNRNPH2, SPCS3, FAM117A, CREG1, CLN3, FMR1, SLC25A25, BOP1, TP53RK, SNX1, CEP295, CTDSP2, ICE2, IVL, VPS13D, MTFR1, MPP1, PCED1A,
PSMC2, DNAJA3, PALM, TLK1, DDX5, ZMYM5, UMODL1, ENOPH1, SESN1, TUBGCP6, MRPS6, WBP4, ZNF37A, S100PBP, GOLGA7, MYO7A, IKZF3, TIMM9, OS9, F11R, NOPCHAP1, DEPDC7, NXPH3, ARIH1, MAP3K13,
PPP1R13B, ZNF248, EARS2, FDX2, OXSR1, VANGL2, CAMLG, SLC25A20, CENATAC, HACL1, COX16, GALK2, GTPBP10, UXS1, CD82, MRPL44, CZIB, ANKRD54, RNF5, HOOK3, FSIP1, TG, KCTD13, THAP9, TPRN,
MGAT1, MCM4, MISP3, CCDC93, VTA1, RANBP10, DOCK9, RPS3, EED, EXTL2, BCDIN3D, HECTD1, TRAPPC2, ALPK1, RBX1, TAGAP, PACSIN2, OAT, YTHDF3, ZNF273, TRMT11, FRS2, PLAUR, TOP1MT, RPAP1,
ZCCHC24, SAR1B, RNF7, WBP11, PDCD7, PI4K2B, CEP76, NUP214, DIP2A, ZBTB5, PER1, KLHL36, DPH7, PKN1, RALBP1, TELO2, ALG14, PIBF1, METTL2B, UNKL, SNX27, DPM1, PLEKHG1, ZC3H3, LOXL2,
CD36, ZNF14, GPRC5C, RNF2, TMOD3, MRFAP1L1, SUGP2, SMYD5, AREG, SEC13, DESI1, PSMF1, RAB7A, RPL18, PITPNC1, MTM1, ATP6V1D, RABEP1, PPFIBP2, MPHOSPH8, MNT, ARPC2, RGL1, RALGAPB, PPP1R3E,
TLE3, MTRFR, NEDD8, EOLA1, PPP4R3A, ZBTB40, TRIM24, UGDH, GNPAT, TUBG1, DUSP1, VPS13A, SEPSECS, PPIB, HLA-DRA, SLC41A1, EIF3F, PRR3, ANKRD13C-DT, PSMD14, CASP3, POLA1, SARS1, NDUFV2, MINDY1,
TTLL9, ARMCX3, C2orf92, BCL2L12, MILR1, MRPL52, CCT8, ENKD1, RBM10, OXNAD1, SART1, FAM20B, EPDR1, TEAD1, CC2D1A, RUNDC1, DHRS7B, DYNC1I2, CD226, RNASET2, HSPE1-MOB4, HTD2, LRIF1, BNIP3L, INTS6,
RASGRP3, POLE, UBE2F, EAF2, USP34, WDR81, NEMP2, KIFC2, NCKAP1L, EXOC4, CEP131, ICA1L, ADAMTS6, FAM131A, METTL2A, PTDSS1, NCOA5, TMEM263, PKIA, SLC9A8, USP9X, ALKBH1, MAEA, SRP14, ELL,
RNASEH2C, CEP152, SLC29A3, PDGFRA, FASTKD5, LYSMD1, HMGXB4, MRGBP, ZDHHC21, TXNL1, FABP6, RBM18, BTF3L4, LDHA, PAFAH1B3, AKNA, RIOK1, BRD4, IAH1, CENPF, PRKRIP1, TMEM268, ZNF561, KIF26B, ORAI2,
LRRIQ3, DNM2, CD40LG, SIAE, C2CD3, CISD1, DIS3L, LSM14B, NLGN2, ZNF827, TSLIG3C, ATP6V1E2, SRSF9, ZNF16, CS, CARNMT1, GEMIN6, NUB1, EXD2, TSN, RCOR1, RBM22, CCDC6, F8, TFDP2,
ERGIC2, PSMG1, TNFRSF13C, AP3S1, RNF166, VILL, NUP35, NUF2, MEIG1, NOP10, SRF, MCAT, TBC1D14, TMEM167A, CD22, ZNF563, SETD3, SH3BGR, B3GNT2, ECD, AMD1, DCUN1D4, C1orf53, ZNF385C, MRS2,
IQSEC1, TJAP1, TDG, CGGBP1, ELP4, TBC1D22B, ME1, INF2, SLC25A3, DENND6B, RHBDF2, ZSCAN25, ILDR1, NSMAF, ELOVL2, SEC62, TBX21, MCM6, UQCC6, CAMTA2, PAIP1, MRPL51, TMEM182, CFAP298, RAD18,
PRRC1, NR4A3, TSTD1, PPM1B, POLR2I, IER5, SKAP1, NRBP1, NCAPD3, PRR12, MAP2K6, LAMC1, NDUFB6, ATAD1, SRGAP2C, SMC4, PLD3, MMACHC, CASP9, WASHC2C, FNDC11, SDCBP2, ZNF267, SYNPO, PTPN7,
TRPV3, C18orf32, PXMP4, NXN, ZNF322, IGF2R, IRAG2, TMEM164, LONP1, HLA-DRB1, TMLHE, MRPL34, GDI2, ZNF837, AK4, WASL, TOR1AIP2, ZHX2, ASB1, KLHL11, PATL2, BRI3BP, ORC1, RASAL3, NUDT7,
GLRX5, ZGRF1, MRPL37, PLIN3, ALDH6A1, NEK10, RPP40, NOSIP, HILPDA, IPCEF1, MLX, ZFC3H1, PRKAB2, TRAJ26, POLR1H, CAPN7, HNRNPUL1, SPHK2, ZPBP, BPNT1, NUP155, PFDN2, ZNF117, CAPRIN2, TET3,
DCUN1D1, MRPL55, CTNNB1, KNL1, CENPC, GNS, TDRD7, HNRNPA2B1, H2BC12, AP1G2, RTL8A, TXNRD1, SLC43A1, MAD2L1BP, ETFB, MPC2, OLFML3, AGL, NARS1, ECSIT, CALD1, SAP30BP, FANCA, LMNB2, NAT9,
CARD8, ATP6V0D1, AASDH, SH2D3C, ATP5ME, SEMA4D, TMCO6, USF1, GK5, SLTM, TTC32, RPS6KA5, LEO1, AP4S1, HOXB6, TMEM54, PCGF5, TRIM69, UBE2N, ITSN1, CFAP20, ATG9A, FAM76A, GTF2H3, RHOF,
RAD50, SURF6, LRRC8D, GDE1, ID1, SIRT5, BCCIP, SMAD4, WDR36, MRPS34, CLPTM1L, USP45, CARHSP1, ATF2, TMEM141, MGST3, METTL21A, ZNF200, RNF146, SMARCAD1, IL2RA, RALA, ZNF316, SDHAF3, ZNF225,
ZNF664, IGLC2, RBM42, PLEC, EPAS1, GHDC, RPS9, FHOD1, CAPG, KIF9, CDK5, NIFK, ATE1, ADRM1, ZNHIT1, DUSP18, TMTC1, NASP, KANK3, TOMM7, SAMD14, CXCL3, MED22, PEX3, MTBP,
GALE, DCAF5, ANKRD17, ZW10, RGS22, FUT8, CCDC62, CACNA1D, TAF11, AMZ2, CBY2, AKT3, GUK1, DRG2, SPAG1, POMT1, RBM6, CAMSAP2, SNAPIN, RIMS3, COA6, ACBD5, SDAD1, MAPK8IP3, NSFL1C,
C2orf15, SPNS1, ATXN10, UNC79, NACA, HLA-DMB, PRRT2, TFDP1, NDUFS4, FBXO24, PSMB1, RPS6KC1, ZBTB4, PSMA3, SYNGR3, UBE2Z, WDR62, MAP3K14, DCTN4, TMEM138, XPO1, TATDN1, SPATA24, DUSP16, AAMDC,
SLC25A26, BIN3, GBP4, GINS4, MOB1B, EPHA7, TPD52L2, FMNL1, PNN, UBR5, SP140L, SFT2D1, CNNM3, BLTP2, DENND5B, E2F3, ZER1, UBQLN4, KRT7, PTPN12, ZSCAN31, TTC27, NUP188, ZFP62, MYO6,
CNN2, LGALS8, DOCK2, APPL1, FBXO33, SLC2A5, GIPC2, FASTKD1, VSIG10, CFAP251, HEXIM1, MRPL45, ASTE1, PTPN23, PAAT, ZNF346, CDC42EP3, CCDC7, MAP1LC3A, TDRD3, DIABLO, FBXO38, MANBAL, RBM14, RPSA,
SLC25A4, CENPQ, MRPL58, CTBS, SHCBP1, B4GALT7, NDUFB1, TRIM46, RPL27, LMNA, SENP3, PARP8, ANKS1A, SERP1, RPL37A, AIDA, SAA1, DEPP1, SLC16A6, SAYSD1, TARDBP, YTHDF1, RUFY1, VPS26A, SCMH1,
DDX25, NGLY1, NOXO1, C17orf75, TNFAIP3, EGR3, KLHL24, HELQ, PPP2CB, TFEB, TPM4, HMOX2, MYO1E, COA4, YY1AP1, OLFM1, IRF9, TGDS, TCP1, SLC35B3, TRAPPC2B, ST6GALNAC6, ADARB2, ZNF446, TMEM123,
CYB5R1, CASZ1, ACTA2, SLC25A39, PRKAR2A, CABIN1, ZNF581, CNPY2, UBQLN1, LRRC23, ARHGAP30, NDUFS2, CDC20, MTAP, GSTM1, SUFU, FBXL14, CCR7, CD274, CSRNP1, ACKR2, GRIPAP1, CDKL3, PRKCD, MYO1D,
VOPP1, RASAL1, EEF1AKMT3, KRT10-AS1, CDNF, DCAF4, CDC26, TRMT2A, SPPL2A, BMP2, GNG5, PPP1R18, YIPF2, FNDC3B, TOB1, TAF8, KNSTRN, LAX1, TFAP2A, C1orf35, TCHP, TZMP1, EBP, BRI3, RRP7A,
ZNF592, ZNF552, ARID2, TNRC6B, MPZL3, PRPF40B, HDDC2, ETNK1, SLC25A19, RNF130, NR4A2, KRABD2, DVL3, BRME1, RTCB, LMO4, PWWP2A, CLIC4, PRORP, SYF2, GOPC, CCNT1, HSPE1, CHPF2, PANX1,
RNF11, SSBP3, CLDN6, EHF, GPATCH2L, CYP20A1, P3H4, ZBED8, SNX4, MAP3K2, SEMA6A, IRF4, ADAT1, PRR14, PAF1, HSDL2, TK1, APRT, SPI1, MBD1, APOBEC3H, VPS37A, CEP85L, WDR77, BCL7C,
CHMP1B, CTC1, CHCHD7, SLC35G2, PSMA1, CARMIL1, STAU2, HSPB9, NIPA2, HTATSF1, ZNF844, HNRNPR, AHNAK, GOLT1A, PRICKLE3, MAU2, TTF1, FUBP3, TYSND1, NDUFB5, WDR59, NICOL1, TMEM170A, PLA1A, SLAMF1,
PSMD11, CTCF, SMIM12, PLEK, EEA1, ZNF513, YES1, DENND10, CMTR1, MLEC, NMRAL1, TMEM33, USP42, DLAT, ANTXR2, SYCE2, LYRM9, RPL36, MRTFA, CCNDBP1, TMEM256-PLSCR3, ANAPC10, GPR15LG, ACTMAP, KDM4B,
ITPR2, PSMB9, AMER1, YTHDC2, TRAPPC3, METTL23, GDPD1, TSNAXIP1, ASAH2B, LARP7, CD86, UFC1, ITGAX, FBXO5, EFEMP2, VARS2, ZNF619, BLMH, EIF3L, SEC14L1, GARS1, DNAH10, TNFAIP8, DDR1, LZTFL1,
ARL8B, DNAI7, ITSN2, RINL, HAT1, SHFL, MRPL10, RANGAP1, FBXL6, LDHAL6B, WDPCP, PLEKHM2, NAGLU, GIPR, CYB5B, GATAD2B, SSB, DMAC2, DCTN2, SRSF11, TRIM56, TNFAIP2, CACNA1G, DDX51, TBK1,
CTSC, COMTD1, METTL15, ACTR2, JKAMP, PNP, NRBF2, SGO1, CTNNBIP1, TRIOBP, RIC8A, AP2M1, TNFSF13, NR4A1, CLTB, ESRRA, ELAC1, MADD, ZBTB41, RAB1B, TAFAZZIN, SPOPL, ERC1, CREM, GLA,
FAM171A1, YDJC, ELK1, BLTP3A, PRMT5, GBF1, AFF4, PC, TSSC4, TIPE2, CDK5RAP1, HNF1B, RNF181, NTMT1, RALGAPA2, LYRM2, MBD3, TCEANC, SNRPD1, GAMT, EMC10, FNBP4, GSTCD, CDK17, HEATR5B,
NFAT5, LSG1, MDFIC, C3orf62, SLC12A7, CNBP, PDCD2L, MPC1, GRAMD1C, PYM1, MTHFS, DHX29, SAP130, PCLAF, ZEB1, SAFB2, MRPS33, PDPK1, SNX6, PSMB3, RAB3GAP1, TMEM120B, CEPT1, IGFLR1, TANC1,
EIF3K, RAB5IF, MACROH2A1, SRSF7, CNIH1, XYLB, POGZ, SKI, UVSSA, PITPNM3, SET, ARAF, SBF1, ZNF75D, MAL, BIRC5, HAGHL, KIDINS220, ATP23, ZNF284, ODF2, PPP1CA, SFXN2, SH3GLB2, COX6A1,
CCNB1, GALC, FBXW4, UBXN2B, TRNT1, MICOS10, TCAF1, SCRIB, MAK16, RPS29, TPGS2, SLK, SLC12A5, PUM1, DNAJC18, MYSM1, TM9SF4, NMRK1, TALDO1, NLRC5, RASSF1, ROBO3, EXOSC10, ABCA6, MPV17L2,
ZNF141, RBM15, POP7, GATAD2A, BBS4, TRIM35, MARK4, ZNF585A, PRCC, SH2D6, POLR1B, BFSP1, TMEM101, ZNF221, AAAS, PPP1R11, TSTD3P, CAPN5, H2BC4, USF2, THAP4, STT3A, RPL27A, POLR1F, ZNF713,
HSPA9, CMPK2, RSRC1, RNF187, SMIM36, STXBP4, TTI1, MAP1S, KNTC1, UCHL3, PCF11, ZC3HAV1L, ZNF880, VCPIP1, HGSNAT, MSH5, SMG7, KRCC1, GPR156, ATP10D, PHC3, C22orf46P, DSCAML1, SLC25A33, TBCA,
ADPGK, AEN, KIF5B, SFT2D2, INPP5B, EAF1, POLR3D, TNFRSF1B, DGKE, CELF1, TCF19, TBC1D8, P4HTM, BAP18, SMYD4, FKBP14, KLHL7, TASOR, ERCC6L2, COLQ, HCFC1, SYTL1, POLR2C, SKIC2, ZNF841,
TRAPPC5, LRRC32, TAF10, MTX3, DNAJB9, MTMR4, AIRIM, PDZD7, VTI1A, ATRIP, NIPA1, KATNB1, NDUFS6, PASK, POLR3A, OSGEP, REPIN1, ALG10, OLA1, CLSTN3, TCTN1, ECI1, BAG6, MRPL17, UBL5,
HK2, TACO1, NBN, CCDC117, ZNF283, METTL17, RTN4, H3C1, UNC50, ADGRF3, ZNF433, NDUFS5, SCRN1, ZMYND8, AP2S1, TIGD7, IRF2BP2, ZNF670, PI4KB, CAMK1G, HMGB2, SLC1A5, CCL22, ZMYM6, SORD,
DHCR7, VPS18, AKR1B1, MGRN1, TRAF2, FBXW5, CLP1, AKR7A2, TNFAIP1, GPATCH11, GMFB, ADHFE1, ELP3, DNASE1, WASHC2A, CERS6, C15orf40, RLIG1, MAP3K1, CCDC38, MCL1, SRRM2, ERI1, GINS1, TBPL1,
SLC39A3, SYT5, YLPM1, UBA2, ERCC2, TAF1A, DHX36, RABGEF1, NUP58, C2CD2, UBE2L5, PDE6B, ATP11C, SLC12A9, PAIP2B, MOB3A, AUNIP, TMED9, TMEM52, DPY19L2, MPP7, ADAM15, EFNA5, SLC45A4, PDLIM7,
MAPK11, EIF2AK3, PIERCE1, CALR, CCDC28A-AS1, PGRMC1, CDK16, JAKMIP1, PRPSAP1, MEGF8, CABLES1, ARNT, ACTRT3, SMAP2, MAP1A, ERP44, TNFRSF10D, CD69, ZNF547, CFAP92, TIMM17B, TTC7A, NADK, RBIS, PPP6C,
NFYB, RXRB, MRPL28, UPF1, RPL12, TMEM267, STK3, COX10, TCEA1, WSB1, ATP7A, LASP1, IL23R, DHX34, LPIN1, C5orf47, LUC7L2, LRCH4, C17orf67, PRRT1, CCDC163, SLC68A1, NT5E, NUP85, DSE,
MARK2, IBA57, FUBP1, MED16, AGRN, MIA3, WNT1, MRPS25, RRP9, VAC14, MEGF10, MTOR, EID2B, PIP4P1, RAB8B, ZNF449, POM121, SAC3D1, RHOT2, TASL, OSTM1, PTPN2, VSIR, DDX11, P2RY8,
FLCN, CCDC138, FKBP5, TIGD2, LARP1B, POLR3K, CCDC28A, APOOL, MAPDA, FDFT1, PRDM1, STX12, EIF2D, RSU1, NAGK, SRBD1, HSD17B4, TEPSIN, ASCC3, BAG3, CAMK4, CTTNBP2NL, SRP68, PSMD13, DPP9,
ARL6IP5, TMEM106A, CSRP1, CFAP36, TOP6BL, YPEL3, SLC35A5, NOL10, SHROOM1, H2AC14, SBDS, CEP164, UBXN8, AHCTF1, TRIM7, PRUNE1, ARRDC1, NCAPG2, ATP5MC3, PFKM, ZSCAN5A, RAB35, LEF1, DUSP8, ADH5,
IMMP2L, METTL18, PSMC3IP, FOXRED2, ZNF362, GDPGP1, CHMP6, SLCO2B1, LHFPL6, SETD5, SLC25A14, CTSD, CLASP1, DOHH, PHRF1, ADCY7, NANOS3, ANKFY1, YRDC, FKBP10, SAPCD2, HIGD2A, NOC4L, MYCL, H2AC18,
RPS12, SYTL3, UBASH3B, SLC35G1, ZNF518A, DUSP3, C3orf52, SLC33A2, ARMCX4, TRIM14, IFRD1, VAMP3, TRBJ2-6, RPL30, POFUT4, KIF23, OCEL1, IL12RB1, MED30, BTK, PCP4L1, NRG4, HMGN2, HMGN1, SRSF1,
RBPJ, TARS2, SNRPD3, POLI, SELENOK, DUSP11, REC8, CYSRT1, NME2, MEIS2, ZNF407, ZNRD2, RRM2, NFATC1, NFE2L1, STK38L, IKBKE, EDC3, RPAIN, MDM4, CDK4, SLC2A9, TMEM9B, SF3B3, THY1,
OGG1, SMARCA4, ZNF487, FBXO44, TTC9, RMND5A, ARSK, CNTROB, DBR1, CERT1, NAT1, NRXN2, QRICH1, USP18, OPRL1, ZNF250, DIS3L2, CCDC30, RUSF1, ASRGL1, C22orf39, DMTF1, UBA1, C2orf42, HSDL1,
NSL1, RIDA, FZR1, SPTY2D1, RBM4B, XRCC1, RPL18A, SIK3, TUT4, RMI2, DNAAF1, SLC25A22, TNFRSF19, CEP97, ZNF384, SPAG4, TRIM36, RANBP6, YAF2, EPHB2, SMG8, HAVCR2, CLK4, BBS9, LRP3,
PCED1B, USP49, MKNK1, STN1, TSPAN9, POLR2G, DYRK2, LBX2, DCP1A, NOL11, KLHL26, PRDM2, IFI27L2, NDST2, RNF168, CCL3L1, MAFK, SLC66A1, PGAM1, TNFRSF9, CREBRF, LYRM4, PAOX, NDC1, SEC11A,
COMMD1, SRSF8, CENPS, FBXW9, NDC80, RNF4, POLR2L, SBNO1, CCDC85A, SLC35B4, DUSP22, ACTL10, MTA1, XRCC6, IFNAR1, FAM167A, SESN2, RMI1, S1PR1, CTPS1, ILF3, CRELD1, NEURL4, AIG1, ILF2,
AHCYL1, TMEM50A, BUD13, ARFGAP1, PPRC1, PSMA4, KLK2, ZBTB42, CHPF, QDPR, PPP1R3B, FGD2, MAIP1, ANO7, TRMT13, PPP1R35, CDIPT, SVBP, ERN1, PLSCR3, ABL2, POT1, NUDT17, SLC39A9, PCIF1,
PRKD2, CYB561A3, PTGES3, FRMD4B, LYPLAL1, VTN, GNAI2, MS4A1, KICS2, ZNF709, ATP5F1D, HCK, COPS9, GATB, MYBPC2, KIF13A, CHD9, CANT1, STAP1, GNAL, PAG1, TRIM2, MTCL2, WIZ, TMX1,
TRAP1, TRADD, ZNF106, CKLF, GPHN, FSD2, GPR55, EIF6, SLC46A1, IFNL1, NUP107, MED13L, SYPL1, UBE2T, TMEM64, GAS2L1, XTBD1, TPST1, LATS2, LYL1, DNAJC3, INCENP, NUDT9, TRIAP1, RTKN,
BRD1, ACADS, RRAGC, SKIC3, TMEM198, FBXL2, AGPAT4, SMIM7, CACTIN, LIMA1, RP9, MYDGF, BCL2L2, HIBADH, NUDT13, DDX21, UBXN4, ZNF217, NAXE, HMGA2, TAF9, RSAD1, RASSF2, ZNF586, SMG5,
LRG1, SF3B2, TMEM87A, UQCRB, ZNF76, TP53INP2, LEPROT, ARID4B, DPF2, NPRL3, ATP13A4, TAF7, DENND4C, DUSP28, LGALS1, DPM3, HNRNPH2, HOMEZ, ACKR3, SLC1A1, C15orf61, C2CD2L, CNPY3, ATP6AP1, H2BC9,
ERI2, TOP3A, LIG3, SIAH2, NDE1, GGPS1, TMTC2, LMTK3, SETD9, TESPA1, CADM2, ESYT2, ERI3, H3-3A, TATDN3, VDAC3, TUBGCP4, ARL2-SNX15, KLHDC9, C10orf143, CENPM, ATG16L2, IL17RB, ARL11, PRKCH,
LEMD2, ZNF589, MEMO1, PRKAG2, NDUFA5, OSGIN2, ARHGEF37, MRPS30, PNKD, MRPL12, FAM177A1, GNPDA2, CTDNEP1, SNX10, GPSM2, CSNK1G3, CCDC120, CCL4, CHMP4B, CLCN3, XKR9, FBXO21, SLC8B1, FKBP15, CD99L2,
PTEN, RNF25, ABCC4, CCNE1, PPIL6, SAP18, WDCP, UTP4, RARS2, TUFM, NRF1, RNF32, SLC22A5, GTF3A, SRA1, DENR, SGPL1, ARMC9, POLR3F, PTPA, KPNA3, EMG1, SELL, ARMC5, CERS5,
RGS5, PSMD6, CEP128, SCAF1, NDUFB2, MDM2, NSRP1, NDUFA11, NUMB, ZNF230, CD63, UBE2D3, RPS26, PPP1R9B, RAB11FIP1, SIGIRR, TRIB2, VASP, COX7B, EGR1, ZCCHC9, ETF1, CEP41, FBXL3, PIEZO2,
KIAA1191, MIEF2, DHRS12, KIN, MT-ND4, ASTN2, SNAPC3, NAMPT, KAT2B, RNF126, CAND1, SMC3, MAT2A, TUT1, IL5RA, LIMS1, LAT2, WDR48, COMMD4, ZEB2, SELE, PSEN1, ZNF674, LIPT2, B4GALT3,
COQ8B, IQUB, TSEN2, PLPP6, EXOC6B, UQCRC1, GADD45A, ZNF84, CENPI, C5orf22, TSC22D3, BOD1L1, EFTUD2, TIMM10, ZNF805, LAMA2, NDUFC2, TFRC, TK2, UBOX5, KSR1, PRDX6, SMIM10L1, KIAA1328, IDH1,
MSRB2, MX2, INPPL1, SNX22, DNAJB12, DAZL, ZNF780B, CBX4, SUB1, TIPIN, MTERF1, GPR141, TMEM161B, LAMTOR4, TRAM2, LMF2, PRELID1, TRAJ35, SPC24, FBL, BCL6, BOLA1, SPSB3, NDUFV3, MFAP3,
COQ7, PIK3AP1, PSMA2, KAZN, SERBP1, UBXN1, RBM3, SPDL1, IARS1, YME1L1, SKIL, ZBTB37, RPS5, ZNF436, PECAM1, GLE1, CRP, MRPL40, AACS, CRTAP, COL9A2, DCAF17, ZNF451, UFL1, FAM86C1P,
BDH1, PPP2R3C, DMXL2, NDUFB7, RAMAC, CEP57L1, CYB5D1, CBR1, AQR, PRR11, A1BG, MEGF9, CLEC7A, ANXA2, WDR83OS, TAF1, FAAP100, CDC50A, FSCN1, RNASEK, ALKBH3, ANAPC2, BARD1, INPP5D, SASH3,
BLOC1S2, MED19, BRD2, GCFC2, TTC38, ZBBX, HMGB1, TAB1, GSR, PIK3R3, TLE4, OARD1, RNF123, TBCEL, TMEM60, OXTR, FGFR1OP2, CEMIP2, HINFP, TMEM158, TTC9C, ATP8B3, AREL1, ZRANB3, ZNF23,
ARL14EP, LSM8, H2AC11, ACTR8, SORL1, MED18, ENOX2, HNRNPAB, PSPC1, FBXO34, TCERG1, GLRA3, DYNLT2, GNPDA1, IGHMBP2, SUPT5H, CMTM6, KHK, GDF15, HNRNPH1, MFN2, DROSHA, ARID1B, KPNA2, EEF1AKMT4,
TTC3, HLA-A, QTRT1, RPL13, ACBD6, KLHL21, XRRA1, ZNF277, UBE4A, TTC39A, ZNF461, DRC12, BCAS3, ZNF341, STK40, MICAL1, FUOM, NUDT2, DGCR2, MTMR2, VKORC1L1, TAFA2, SLC60A2, MATR3, DENND6A,
GLS, PHF1, SON, SGMS1, RPS24, TMEM165, KCND2, KPNA1, RPA2, TMEM184B, RASSF6, RAB5B, SMARCB1, STRIP1, PROKR1, ZNF282, PKD2L2, FAIM, SSBP4, NOL8, TGOLN2, B4GALT4, SYNE2, TGS1, DMC1,
PLCL1, STX3, ZBED8L, NEU4, ZKSCAN8, PLXNC1, TIGD5, IQGAP1, SLC17A9, GPATCH3, HUWE1, QSOX1, SPRTN, LIMD1, NBPF11, NEIL2, CDK11A, OTULIN, GOLGA8M, TNPO2, ADAM9, DCAKD, G6PD, SIN3B, ZHX1,
CSNK1G1, RCC1, SLC8A3, BRF1, SP110, SUCLG2, CHST15, ADAP1, SH3GLB1, SOS2, SKAP2, WASF2, CLPB, NSA2, MCOLN1, SP140, ARHGAP17, TTC4, ZNF143, ELL3, CYB5R4, CD28, BTN2A1, PRMT1, OTUD7A,
MAP3K7, COX6B1, LRBA, PELI1, COG5, THAP11, FZD7, NSUN2, TOR1B, NRXN3, KCNQ2, TBC1D16, ZDHHC15, P2RX5, DVL2, CYFIP1, SYT17, RCAN1, POLDIP2, RABEPK, MAP3K7CL, ARF4, RAB39A, RHOC, ZNF7,
AP2A1, HLA-DRB5, ODR4, ZNF621, CHCHD1, GRK4, GEMIN8, CUL5, RAB2A, SBNO2, RNF213, VHL, ACAP3, ZBTB9, COA3, SF3B1, CKAP2L, MS4A13, LXN, TBC1D8B, SRR, TRAF3, ELMO2, HERC1, DR1,
CYCS, DHRS11, SLC25A44, RRP8, ABI2, LAPTM4A, ELK4, B3GALT6, TIMM23B, DDHD1, PRCP, MAML2, KLC4, CREBBP, GAB1, BCAS2, GET4, PRRG4, MAP2K5, POLR1C, TM9SF2, PGGT1B, IGLV6-57, MAP1LC3B2, NR3C2,
RNFT2, RPL32, PLCXD1, HS6ST1, PELI3, LMO7DN, SUV39H2, CORO1A, TRMT10A, EPM2AIP1, PRKRA, NFKBID, PHLDA1, UBTF, RPL10, FZD9, FAM91A1, NUTF2, CLASRP, FHL2, UBE2E2, TCN2, PALS1, LIPA, STX6,
CNOT6L, MCM3, MT-ND6, RPL6, KHNYN, MBOAT2, CIAPIN1, NKIRAS2, PM20D2, CRYZ, DNAJB6, POLR3G, ATAD3C, RPS2, FLRT3, RGS14, PIK3R2, RAB10, FIS1, PEX11G, CLTC, LINS1, OSER1, TSEN54, KLHDC1,
ACTR1B, EHMT2, NPEPL1, BRIX1, VMP1, RFK, RPS6KA4, MACO1, MAFG, UFSP2, MOSPD3, CLCN7, UBXN7, GRK5, HACD2, UMPS, ALDH3A2, TMEM250, C12orf57, CDK10, ZNF721, NPHP3, REV3L, ICMT, STMN1,
ADD1, PRKX, LENG8, FAM174C, UBE2D1, PEX14, DGUOK, BAX, PGPEP1, GOLGA8B, GOLPH3, GPX4, CNOT8, COQ9, PPP1R15B, FMNL2, MTR, C2orf76, PLAGL1, PHTF2, SMAD6, SESTD1, CHI3L2, CRYZL1, ADAT2,
RNF141, ICAM1, ZNFX1, CDC42, GDF11, MAGI3, RAN, DERPC, ZNF213, SPATA2L, MANF, FBXO2, ATP6V1C1, FASTK, OTUD4, MYC, UBN1, MBOAT7, STYK1, CASP2, ALDH1B1, SLC44A2, FAHD2A, NEDD4L, ABCB9,
LRRC1, HDIP1, CDC14B, RANBP9, RPL7L1, GNG2, EIF3E, FAM162A, RNF26, TESK2, DDX54, FADS1, SLC10A3, MIS12, PPIL3, ZNF527, SHPK, RAB30, NKG7, MKI67, CREB1, BBIP1, C20orf204, ADAM8, SNRNP25,
CIAO3, MGME1, TSNAX-DISC1, ZNF43, AFF1, NOL3, TP53, SAMD12, PGAP1, MAPK14, BLZF1, TTLL11, USP20, CEP250, ZNF710, PIP4P2, PDXK, SMC6, GGA1, PIGS, MED26, ZFYVE26, TMEM273, PECR, EIF5A2,
ZNF654, EBI3, ZNF519, PEAR1, TRUB1, ZFAND5, CCNK, SOCS5, YEATS2, FITM2, DENND2B, XPO4, METTL1, NFYA, DNA2, HELB, ZCRB1, BTBD19, PSTK, RPGR, UFD1, PBX4, PYCARD, B3GAT1, CCDC91,
SF3B5, NUDT12, CXCR3, LRRIQ1, ITGB4, IFT88, PURA, CYRIB, DRAM2, ASCC2, RAB23, MRPL53, PXK, MANEA, ARF6, SCYL2, PBXIP1, ADSL, SMCR8, OSBPL3, TMEM243, KLHL9, ZNF846, GSTO2, MAPK6,
GCLM, AAMP, POLG, TRBJ2-7, NOC3L, ZC3H11A, STK33, MOB3C, DPP4, STK10, GID4, PPP3CC, PTK2, RPL34, RASSF4, DHX40, ZBTB21, ACBD3, BROX, RNF13, PCK2, IFT81, MED11, RPP38, ZNF584,
CETN3, C12orf60, ARL10, TMEM160, ACOT7, DPYSL2, FEM1C, AP4M1, MKRN2, ARL6IP4, CRNKL1, RAB5C, SSUH2, EXOSC4, ARHGAP4, SGCE, MDH1B, AIMP1, PHAF1, DENND2C, ACP2, HAUS8, KCNJ11, ARL3, TMEM80,
OST4, PRKAR1A, DRC3, AP5Z1, USP2, HAPLN3, FUS, DHRS1, ECE2, ZZZ3, GPATCH1, HIPK3, SLC35F2, THADA, PLK3, PRRC2A, SLC49A4, KEAP1, SLC43A3, CCNG2, TAMALIN, SZT2, TKFC, SRRD, HECTD2,
AMACR, PTAR1, PIAS2, FXR2, MBD5, NUP54, FAM50A, SLF2, CEBPG, LYN, ATP9B, YIPF3, DENND3, CCDC66, APEX2, CIAO2B, USP48, C1orf52, KBTBD4, CYP1B1, CIZ1, SUCLG1, NUP153, DCPH1, MCU,
BCLAF1, ACLY, TMEM169, RAB40C, ZNF181, PWP1, HDAC4, UBN2, CCT2, ARHGEF18, SETD1B, MIR9-1HG, CDYL, DAZAP2, ZNF367, RBM48, TSPAN17, ACAD8, STAG3, PLEKHO2, SMNDC1, ACAA2, TM2D1, PFKL, TRIM25,
GMIP, MCMBP, DIAPH3, FIP1L1, PGBD4, MLLT10, SDHAF4, CRYBB2, RABAC1, MST1, ZNF780A, CHCHD2, ZNF570, DGCR8, PPCS, VCP, IRF7, KBTBD7, ADGRE3, MCTP2, ISCA1, DEGS1, GEMIN2, TRAFD1, PPIP5K2,
RABIF, MAPKAPK3, GCSAM, MON1A, NDEL1, NRSN2, CCM2, BEND3, H2BC3, MYO9A, EIF1, NUDT1, B2M, VMA21, CCDC32, ZNF639, C11orf98, CEP44, YWHAB, FRA10AC1, MZT2A, RPL14, SLC25A46, TBL3, FSAF1,
HLA-DMA, CIC, ZNF766, MSMO1, ESAM, DET1, CIMIP5, CD37, SEH1L, DRAM1, SRC, PPP2R2D, EIF4G1, TSC2, ZNF684, BRK1, FDXACB1, CAPN1, GORASP2, WNK1, MRPL21, BCKDHA, ZNF321P, SLC41A3, NOXA1,
NIT1, SETD1A, BCL3, HNRNPM, RUNX3, RPS27, AGPAT3, RFX2, TET2, PHF21A, SLC25A35, DUSP5, RRN3, ARHGAP42, SEL1L, LDLRAD4, QNG1, BEND6, COTL1, MICU1, RNF44, PHLDB3, GATD1, ACVR2A, VIRMA,
ZSWIM5, AEBP2, TMEM63A, CFAP119, KLHL13, FOXN2, PPFIBP1, BMP2K, ATP5MF, MAPKBP1, ZNF821, RSRC2, BZW1, PTMS, FAM114A1, TNK2, LIMK1, CALU, NFYC, FGF11, RALGPS1, ADRA2B, ABTB1, HARBI1, INSR,
CAPN15, AIM2, MAN1A1, PHF12, CRAT, RPS15, SCAP, CNPPD1, M6PR, NAE1, EML2, MSH6, SLC66A3, CALCRL, IZUMO4, LANCL1, GNPNAT1, RPL7A, FAM156A, SCAMP1, IFIT3, PLTP, C8orf76, STK11IP, ST8SIA5,
NCBP2AS2, MACROD1, RPLP0, PPP1R42, PNPLA6, AKAP5, PTGIR, FOSL2, ZNF184, TCL1A, PPM1K, NNT, PLA2G4C, RASGRP4, ZFP41, POP1, OTUD3, C14orf119, ERLEC1, NADSYN1, BBS12, STRAP, HMGN3, METTL16, ZNF598,
EMC9, HYOU1, MAPK3, IQGAP2, ZNF724, UQCR11, SP100, FBXO3, SLC18B1, ATP6V0C, TMEM14A, RGS20, SLC35A3, URB1, SACM1L, NOL7, PSTPIP1, ATG4B, RAB1A, DNAJC8, PTBP3, FCRL5, CASP6, SMCO4, FNTB,
C1R, SCNN1B, PGLYRP2, LDLRAP1, SLAIN1, SLC30A7, PIGW, DPYD, PARP9, CRACR2A, FICD, IQCK, RAPGEF3, RNF207, HOMER2, JRKL, COG6, RFESD, FADS2, SIX5, RCSD1, BAIAP2L1, CAV1, ZFYVE21, UBAP2L,
ARPC5L, BNIP3, FARSB, MXD3, ZNF235, DNM3, RAB29, LILRB1, C8orf33, MZB1, PQBP1, ITGA1, RSF1, LETM2, GTF2B, AHCYL2, BLTP3B, PIAS1, MRPL3, GEMIN7, ADK, PCYOX1L, SLC2A11, FBXW11, GSTP1,
CSK, WDR73, TMEM248, TXNDC12, HNRNPUL2-BSCL2, ERV3-1, TAF6L, APELA, H1-4, VPS26B, RFC4, INSM2, CHORDC1, METTL8, PFKP, TOE1, CORO1B, HMGCS1, TDRKH, CCT5, NTN1, DAG1, LY9, RANBP2, P4HA1,
KANK2, TSPAN19, ZNF786, TBC1D15, KCNN3, GPR137C, GGH, C2CD5, GIN1, UBE2S, IFI6, PURG, ZNF670-ZNF695, CLINT1, TTC22, GYPC, P4HB, SH2D3A, CLDND2, ELF2, CASP10, LRRC26, PPP3CB, LZIC, ZMYM3,
ZC3H4, CROT, ZNF518B, SRSF2, HYCC2, CFAP96, CATSPERD, IGF1R, C9orf85, MICAL2, SLC71A2, STARD9, RERE, SEC22C, TSR2, DERL3, AGBL5, TMEM185B, COMMD2, ZC3H12D, RASGRP1, PLA2G6, ACOXL, PSMC5, C19orf47,
HLTF, FBXO31, KATNA1, RIOK2, TTL, ZNF121, COL16A1, SEMA4A, OAS3, HLCS, ZMYND19, TREX1, SENP5, KDELR1, NXT1, HSD17B6, OTX1, CEP120, COMMD3, LPCAT3, MFSD2A, CHCHD4, CD248, EIF4ENIF1, APPL2,
COG7, WIPF1, SLC25A6, FADS3, FASTKD3, CEP85, SEZ6, CLYBL, NOP56, GPHRB, COPS7A, ACER3, SPINT2, URGCP-MRPS24, CCDC134, NDUFB3, PDE4D, SMTN, KIF11, ATG10, GMPPB, CDK5RAP2, GDF9, USP32, SMPD1,
N4BP2L2, GZF1, RBM26, ODC1, SAMD10, CNTD1, ERBIN, CLEC17A, KANSL2, WARS2, CHST11, R3HCC1, NUDT4B, ZNF227, TRIP12, UBE2B, LRCH3, MEX3D, PGAM5, PGM2L1, CPAP, FBXL5, TNFRSF17, FAM168B, SLC39A7,
RCOR2, ACAD10, CHMP2A, MGAT4B, ATP5MF-PTCD1, ORC6, DNAJC28, IGHV3-23, FAM184A, UVRAG, TMEM256, ITPRIPL1, NSMCE4A, TRMT44, ALG5, SEC23B, SULT2B1, ARCN1, ZNF438, MTFMT, ZNF678, GAR1, SERAC1, PTS, SACK1D,
RNF14, RABGAP1, ZDHHC17, DCXR, PRSS8, ZNF850, TRABD, INTS13, EIF2B5, DNMT1, TENT2, ZNF791, PPIL1, SMC2, SEPHS1, ZNF10, NPHP4, RTF1, RUBCN, BRD9, BLNK, XXYLT1, PAK1, XPR1, SLC25A5,
PTP4A1, GPN2, CSNK1E, RIT1, HPS4, DCK, MFAP1, IMMP1L, CISD2, HMGXB3, BTLA, INAFM1, CRIPAK, CD164, LLPH, BFSP2, SAR1A, COX7C, H2BC15, MFSD8, TAS2R14, IMP3, COQ5, CHML, SERPINB9,
ASB6, PJA2, STYXL1, DCTN5, KAT6A, ZNF3, ANKRD31, DOCK10, DDIT4, DVL1, GLMP, VRK2, MT-CYB, TMEM185A, MED4, HSPA5, EDN1, LAMTOR3, ALDH7A1, MS4A14, NOP58, TMEM168, POP4, PORCN, TRIB1,
CCL2, TEDC1, SP2, CFAP418, CTTN, MTERF3, GBP2, ITGB1, MUC1, WDR12, SAMSN1, GTF2I, FYTTD1, NKTR, AGA, WAPL, ZKSCAN2, STX16-NPEPL1, CGRRF1, PCDH1, FAM53C, CNTRL, C8orf44, SULT6B1, ARHGAP26
